Organism: Mus musculus
Source: Gene Ontology annotations
Aspect: biological process
Evidence codes: IBA biological aspect of ancestor; IEA electronic annotation; IGI genetic interaction; IMP mutant phenotype; ISO sequence orthology; ISS sequence or structural similarity

Genes annotated directly (38):
- Abca12 (ATP-binding cassette, sub-family A member 12): acts upstream of or within, IMP PMID:18802465
- Abcb11 (ATP-binding cassette, sub-family B member 11): involved in, IMP PMID:22619174
- Acaca (acetyl-Coenzyme A carboxylase alpha): acts upstream of or within, IMP PMID:17210641
- Acox1 (acyl-Coenzyme A oxidase 1, palmitoyl): involved in, ISO
- Adrb1 (adrenergic receptor, beta 1): involved in, ISO
- Angptl3 (angiopoietin-like 3): involved in, IEA; ISO
- Apoa4 (apolipoprotein A-IV): involved in, IEA; ISO
- Apoe (apolipoprotein E): acts upstream of or within, IMP PMID:17720994
- Asgr2 (asialoglycoprotein receptor 2): acts upstream of or within, IMP PMID:7961705
- Bloc1s6 (biogenesis of lysosomal organelles complex-1, subunit 6, pallidin): acts upstream of or within, IMP PMID:30710063 | involved in, IMP (occurs in plasma) PMID:30710063
- Cebpa (CCAAT/enhancer binding protein alpha): involved in, IMP PMID:17290224
- Cert1 (ceramide transporter 1): acts upstream of or within, IMP PMID:19139267
- Ddx3x (DEAD box helicase 3, X-linked): involved in, ISS; ISO
- Etnppl (ethanolamine phosphate phospholyase): acts upstream of or within, IMP PMID:34048714
- Fitm2 (fat storage-inducing transmembrane protein 2): involved in, ISS; IBA; IEA; ISO
- G6pc1 (glucose-6-phosphatase catalytic subunit 1): involved in, ISO; IEA
- Gck (glucokinase): involved in, ISO
- Hnf4a (hepatic nuclear factor 4, alpha): acts upstream of positive effect, ISO | involved in, ISO
- Hps1 (HPS1, biogenesis of lysosomal organelles complex 3 subunit 1): acts upstream of or within, IMP PMID:30710063 | involved in, IMP (occurs in plasma) PMID:30710063
- Hps6 (HPS6, biogenesis of lysosomal organelles complex 2 subunit 3): acts upstream of or within, IMP PMID:30710063 | involved in, IMP (occurs in plasma) PMID:30710063
- Lipa (lipase A, lysosomal acid type): acts upstream of or within, IMP PMID:30639734
- Lncbate1 (brown adipose tissue enriched long non-coding RNA 1): involved in, IMP PMID:32513690
- Mtch2 (mitochondrial carrier 2): involved in, IMP PMID:28127879
- Nr1d1 (nuclear receptor subfamily 1, group D, member 1): involved in, IEA
- Nr1d2 (nuclear receptor subfamily 1, group D, member 2): involved in, IMP PMID:15623503; IEA
- Nr1h2 (nuclear receptor subfamily 1, group H, member 2): involved in, IMP PMID:18806227
- Nr1h3 (nuclear receptor subfamily 1, group H, member 3): involved in, IGI with Apoe PMID:17657314; IMP PMID:18806227
- Or10j5 (olfactory receptor family 10 subfamily J member 5): involved in, IMP PMID:28842679; IEA; ISO
- Pkp2 (plakophilin 2): involved in, ISO; IEA
- Pnpla8 (patatin-like phospholipase domain containing 8): involved in, IMP PMID:17213206; IEA; ISO
- Rab30 (RAB30, member RAS oncogene family): involved in, IMP PMID:38796472
- Rbp1 (retinol binding protein 1, cellular): involved in, ISS; ISO
- Scd1 (stearoyl-Coenzyme A desaturase 1): acts upstream of or within, IMP PMID:16040962
- Thada (thyroid adenoma associated): acts upstream of, ISO
- Trem2 (triggering receptor expressed on myeloid cells 2): involved in, IMP (occurs in visceral abdominal adipose tissue) PMID:31257031
- Usf1 (upstream transcription factor 1): involved in, IMP PMID:9890958
- Usf2 (upstream transcription factor 2): involved in, IMP PMID:9890958
- Zbtb20 (zinc finger and BTB domain containing 20): involved in, IMP PMID:28327662

Genes annotated directly: involved in, IBA (14):
Abhd4, Abhd5, Abhd8, Adck1, Cln8, Fitm1, Pnpla1, Pnpla2, Pnpla3, Pnpla5, Tlcd3a, Tlcd3b, Tlcd4, Tm6sf2

Genes annotated directly: involved in, ISS; IEA; ISO (5):
Abcb4, Atp13a2, Ccdc127, Sar1b, Surf4

Further genes annotated to more specific terms (148):
Abca1, Abca2, Abca3, Abca5, Abcd1, Abcg1, Abcg4, Abcg5, Abcg8, Adora1, Alms1, Ampd2, Angptl4, Angptl8, Apoa1, Apoa2, Apoa5, Apob, Apoc1, Apoc2, Apoc3, Apoc4, Atg7, C1qtnf3, Cav1,
Cav3, Ccdc22, Cd24a, Ces1a, Ces1e, Ces1f, Commd1, Commd9, Cyp39a1, Cyp7a1, Cyp7b1, Dctn1, Dgat1, Dgat2, Ehd1, Enpp7, Ephx2, Errfi1, Fabp1, Fabp3, Fabp4, Fbn1, Fgfr4, Fundc2, Furin,
Gckr, Gip, Got1, Gpam, Gphr, Gpihbp1, Gpr180, Gpr39, Gramd1b, Hdac9, Hpn, Hsdl2, Il18, Ins1, Ins2, Insig1, Itgb6, Lamtor1, Lcat, Ldah, Ldlr, Ldlrap1, Lima1, Lipc, Lipg,
Lpl, Lrp1b, Lrp5, Lyst, Malrd1, Map2k1, Med13, Mia2, Minar2, Mir33, Mlxipl, Mtln, Mttp, Mylip, Ncor1, Negr1, Nfe2l1, Npc1, Npc1l1, Npc2, Nr1h4, Nr1h5, Nr5a2, Nus1, Ormdl1,
Ormdl2, Ormdl3, Osbpl10, Osbpl11, Osbpl1a, Osbpl8, Osbpl9, Pcsk5, Pcsk9, Pex2, Pla2g10, Pla2g12b, Plpp6, Plscr3, Pnlip, Pnliprp1, Pnliprp2, Pold1, Prkaa1, Prkaa2, Rab18, Rab7, Raly, Rcn3, Rilp,
Rora, Rtn4, Scarb1, Sec24a, Sesn2, Sirt1, Slc25a27, Slc25a46, Slc37a4, Slco1a6, Soat1, Soat2, Srebf2, Tgfb1, Tlcd1, Tlcd2, Tmem97, Tsku, Tspo, Ttc39b, Vapa, Washc5, Xbp1

GO term: lipid homeostasis
Any process involved in the maintenance of an internal steady state of lipid within an organism or cell.
Identifier: GO:0055088
Parent terms: is a chemical homeostasis
Child terms with annotated genes: fatty acid homeostasis (17); acylglycerol homeostasis (46); phospholipid homeostasis (20); sterol homeostasis (117); intracellular sphingolipid homeostasis (6)
